hydro-lyase activity
Homo sapiens, Harmonizome dataset GO Molecular Function Annotations 2025

Catalysis of the cleavage of a carbon-oxygen bond by elimination of water. (Gene Ontology, GO_0016836)

Link: http://amigo.geneontology.org/amigo/term/GO:0016836
Set type: molecular function
Association: gene-molecular function associations from curated gene annotations
Measurement: association by literature curation

Genes (47):
ACO1, ACO2, ALAD, APIP, AUH, CA1, CA10, CA12, CA13, CA14, CA2, CA3, CA4, CA5A, CA5B, CA6, CA7, CA9, CDYL, CYP2S1, ECHDC3, ECHS1, EHHADH, ENO1, ENO2,
ENO3, ENO4, ENOSF1, GATD1, GKN1, GMDS, HADHA, HADHB, HSD17B4, HTD2, IREB2, L3HYPDH, LDLR, LOC102724560, NAXD, PARK7, PCBD1, PCBD2, TBXAS1, TGDS, UROC1, UROS
